# negative regulation of mitochondrial membrane potential

Organism: Bos taurus
Source: Gene Ontology annotations
Aspect: biological process
Evidence codes: IEA electronic annotation; ISS sequence or structural similarity

Any process that stops, prevents, or reduces the frequency, rate or extent of establishment or extent of a mitochondrial membrane potential, the electric potential existing across any mitochondrial membrane arising from charges in the membrane itself and from the charges present in the media on either side of the membrane.

Genes annotated directly (5):
- ARL6IP5 (ADP ribosylation factor like GTPase 6 interacting protein 5): involved in, IEA
- BAX (BCL2 associated X, apoptosis regulator): involved in, ISS
- PIP5KL1 (phosphatidylinositol-4-phosphate 5-kinase like 1): involved in, ISS
- PRELID1 (PRELI domain containing 1): involved in, IEA; ISS
- RNF122 (ring finger protein 122): involved in, IEA

Identifier: GO:0010917
Synonyms: reduction of mitochondrial membrane potential
Parent terms: is a negative regulation of membrane potential; is a regulation of mitochondrial membrane potential
